# fatty acid biosynthetic process (GO:0006633)

Organism: Caenorhabditis elegans
Source: WormEnrichr library Coexpression Predicted GO Biological Process 2018
Set type: genes predicted for the term from their co-expression with genes already linked to it

Genes (199):
K02F3.2 vha-6 aman-3 pcp-3 vha-16 rack-1 T25B9.9 ldp-1 erm-1 asp-6 rpl-7 Y47G6A.5 K08D8.5 asp-1 dhs-28 nkb-3 rme-1 C45E5.1 lys-2 slc-17.6 got-1.2 cpl-1 gcy-12 cpz-2 fat-6
rhr-1 aat-4 elo-3 kynu-1 pcp-2 asm-2 pgm-1 pbo-4 nstp-2 cgt-2 klf-1 aqp-1 inx-16 cyp-35A2 C18B2.5 haf-4 nduf-9 spl-3 smp-2 mdh-1 ctsa-3.1 ech-5 glna-1 aqp-7 zip-3
tmem-135 col-42 tnt-2 ctsa-2 gta-1 R09F10.1 rps-20 lon-1 gba-4 osm-11 adt-2 aagr-1 spl-1 fat-1 bas-1 gly-5 asp-2 asp-3 C26B9.5 mxl-3 bcat-1 R102.4 T16G12.1 pod-2 eelo-2
catp-7 ech-7 strt-10 gtl-1 men-1 mrp-3 acox-1.1 pmt-1 T02G5.7 acs-1 pgp-3 wars-1 csq-1 trak-1 aat-6 asp-5 elo-6 nuo-5 Y7A5A.1 cyp-34A8 fce-1 hpd-1 nhr-80 R07E3.1 abt-4
B0303.11 bckd-1B nspg-6 gpd-2 gcp-2.1 vha-4 haf-9 aagr-2 hyl-2 unc-27 ahcy-1 haao-1 fbp-1 cyc-1 C01B10.3 F35C8.5 ttm-2 cnnm-2 tdo-2 ltah-1.2 F32H5.1 elo-5 Y32F6A.4 coq-1 tpi-1
acl-7 W03D8.8 dhcr-24 cyp-33C9 Y16B4A.2 AC3.5 gba-1 kat-1 txt-11 asp-4 C31H5.6 cpr-4 alh-8 Y32F6A.5 ctsa-1.1 let-754 gpd-3 pcp-1 nhx-2 spp-5 act-5 nhx-8 hphd-1 K12H4.7 lys-1
C38H2.2 gsy-1 amt-4 cpr-5 mans-2 elo-1 pyk-2 F09E5.3 sptl-1 C49C3.9 C14H10.3 pgp-11 ctsa-1.2 oatr-1 lipl-5 sma-10 lev-11 apy-1 zipt-2.1 cpr-6 elo-2 sec-23 pcp-4 cpt-2 rps-3
pept-1 nas-37 fat-4 rps-8 hpo-8 abhd-3.2 rps-4 Y40H7A.10 gas-1 pck-2 acly-1 K07E3.4 copg-1 fat-2 pmt-2 itr-1 cept-1 acox-1.5 rpl-6 acox-1.4 F56F10.1 srdh-1 drd-1 fshr-1
